Organism: Homo sapiens
Source: Harmonizome dataset CTD Gene-Chemical Interactions
Set type: chemical
Association: gene-chemical associations by manual literature curation
Measurement: association by literature curation

Genes (8):
NR1I3, RET, CLU, NCOA1, TIMP1, GAL, GSTP1, GAP43

Gene set: Meclizine
Link: http://ctdbase.org/detail.go?type=chem&acc=D008468
